# PD233865

Organism: Homo sapiens
Source: Probes & Drugs

Targets (5):
- ALDH1A1 (aldehyde dehydrogenase 1 family member A1): biochemical pActivity 4.6
- HPGD (15-hydroxyprostaglandin dehydrogenase): biochemical pActivity 4.65
- HSD17B10 (hydroxysteroid 17-beta dehydrogenase 10): biochemical pActivity 4.5
- KDM4E (lysine demethylase 4E): biochemical pActivity 4.55
- MAPK1 (mitogen-activated protein kinase 1): biochemical pActivity 5.5
